TAGAP
Homo sapiens, miEAA, NPInter mature

microRNAs (15):
hsa-miR-124-3p hsa-miR-1305 hsa-miR-142-3p hsa-miR-203a-3p hsa-miR-3202 hsa-miR-374a-3p hsa-miR-4275 hsa-miR-4328 hsa-miR-506-3p hsa-miR-508-3p hsa-miR-561-3p hsa-miR-573 hsa-miR-607 hsa-miR-7-2-3p hsa-miR-921
